Gene list: Trisomy 3 mosaicism
Species: Homo sapiens
Database: Enrichr library Rare Diseases AutoRIF ARCHS4 Predictions
Set type: genes associated with a disease
Resource: https://amp.pharm.mssm.edu/geneshot/

Genes (200):
AARS1 ABCA2 ABL1 ABR ACAP3 ADAM22 ADD1 ADGRB2 ADGRL1 AGAP1 ANK2 AP2B1 AP3D1 APP ARF3 ARHGAP21 ARHGAP35 ARHGEF11 ASPNAT ATN1 ATP1A3 ATP2A2 ATP2B2 ATP9A ATXN7L3
B3GAT1 B4GALNT4 BRSK1 BSN CACNG7 CADM3 CADM4 CALM3 CAMK2A CAMKK2 CARM1 CCAR2 CDC42BPB CELSR2 CHD4 CHN1 CIC CLIP2 CLSTN3 COBL CPLX2 DAB2IP DCTN1 DDX17 DIRAS1
DLG4 DNAJB2 DNAJC6 DNM1 DOCK3 DYNC1H1 DYNLL2 EIF4G1 EP400 EPB41L1 FAIM2 FAM131B FAM168A FAM168B FBXL19 FMNL2 GABBR1 GALNT17 GAS7 GCN1 GDI1 GLYR1 GNAO1 GNB1 GPR107
GPRC5B GRIN1 GTF2I GTF2IP4 GTF3C1 HCFC1 HCN2 HECTD4 HIRA HNRNPL HNRNPU HNRNPUL2 HTT HUWE1 IGSF8 ILF3 KCNA2 KCNC3 KCNJ9 KCNQ2 KCTD2 KDM3B KDM5C KHSRP KIF1A
KIF1B KIF3C KIF5A KLC2 LARP1 LLGL1 LMNB1 LMTK2 LMTK3 LYNX1 MAP1A MAP4 MAPK8IP1 MEGF8 MINK1 MPRIP MTCL2 MTSS2 MTURN NACC1 NACC2 NCDN NCS1 NDRG4 NEURL4
NFE2L1 NOP9 NRXN2 OLFM2 PACSIN1 PAFAH1B1 PDZD4 PHYHIP PI4KA PIP5K1C PKD1 PKP4 PLCG1 PLEKHB1 PLEKHM2 POLR2A PPFIA3 PPP2R2C PPP3R1 PRKAR1B PRPF8 PRR12 PRRC2A PRRC2B PTPN11
PTPRS RAB6B RALGDS RCC2 RIMS3 RP5-1187M17.10 SBF1 SCAF1 SCAMP5 SFPQ SKI SLC12A5 SLC1A2 SLC25A23 SMARCD1 SNAP25 SORT1 SPTAN1 SPTBN1 SPTBN2 SPTBN4 SREBF2 SRRM2 STRN STRN4
STX1B SUPT6H SV2B SYN1 SYN2 SYNGAP1 TAOK2 TCF20 TEF THRA TMEM151B TNPO2 TPPP TRIM28 TRRAP UBR4 UBTF UNC13A UPF1 VSNL1 WNK1 YWHAG YWHAH ZC3H7B ZFYVE9
